Organism: Homo sapiens
Source: miEAA, miRTarBase mature

microRNAs (18):
hsa-miR-129-5p, hsa-miR-4638-5p, hsa-miR-6829-3p, hsa-miR-1307-3p, hsa-miR-1206, hsa-miR-2116-3p, hsa-miR-625-3p, hsa-miR-4284, hsa-miR-6791-3p, hsa-miR-1304-3p, hsa-miR-6836-3p, hsa-miR-6853-3p, hsa-miR-6778-3p, hsa-miR-6741-3p, hsa-miR-4772-3p, hsa-miR-5001-3p, hsa-miR-4716-5p, hsa-miR-6890-3p

microRNA set: C7orf65
